# mitochondrial permeability transition pore complex

Organism: Sus scrofa
Source: Gene Ontology annotations
Aspect: cellular component
Evidence codes: IBA biological aspect of ancestor; IEA electronic annotation; ISS sequence or structural similarity

A protein complex that connects the inner and outer membranes of animal mitochondria and acts as a pore that can open transiently to allow free diffusion of solutes between the mitochondrial matrix and the cytosol. The pore complex is formed of the voltage-dependent anion channel (VDAC), the adenine nucleotide translocase (ANT) and cyclophilin-D (CyP-D).

Genes annotated directly (8):
- SLC25A6 (solute carrier family 25 member 6): part of, IBA
- VDAC1 (voltage dependent anion channel 1): part of, ISS
- SLC25A31 (solute carrier family 25 member 31): part of, IBA; IEA
- SPG7 (SPG7 matrix AAA peptidase subunit, paraplegin): part of, IEA
- SLC25A4 (solute carrier family 25 member 4): part of, IBA; IEA
- BAX (BCL2 associated X, apoptosis regulator): part of, IEA
- PPIF (peptidylprolyl isomerase F): part of, IBA
- SLC25A5 (solute carrier family 25 member 5): part of, IBA; IEA

Identifier: GO:0005757
Synonyms: mitochondrial PT pore complex; MPTP complex
Parent terms: is a pore complex; is a mitochondrial protein-containing complex; part of mitochondrial envelope
